# Blue cone monochromatism

Organism: Homo sapiens
Source: Orphanet rare diseases and associated genes

Blue cone monochromatism (BCM) is a recessive X-linked disease characterized by severely impaired color discrimination, low visual acuity, nystagmus, and photophobia, due to dysfunction of the red (L) and green (M) cone photoreceptors. BCM is as an incomplete form of achromatopsia.

Associated genes (2):
- OPN1LW (opsin 1, long wave sensitive): disease-causing germline mutation(s), PMID:15069569
- OPN1MW (opsin 1, medium wave sensitive): disease-causing germline mutation(s), PMID:15069569

Identifier: ORPHA:16
Parent terms: is a Color-vision disease; is a Rare isolated non-progressive generalized retinal disorder
